regulation protein catabolic process at presynapse
Sus scrofa, Gene Ontology annotations

Any process that modulates the frequency, rate or extent of the chemical reactions and pathways resulting in the breakdown of a protein at the presynapse.

Identifier: GO:0140251
Parent terms: is a regulation protein catabolic process at synapse
Aspect: biological process
Evidence codes: IEA electronic annotation

Genes annotated directly (1):
- RAB26 (RAB26, member RAS oncogene family): involved in, IEA
